Organism: Sus scrofa
Source: Gene Ontology annotations
Aspect: cellular component
Evidence codes: IBA biological aspect of ancestor

Genes annotated directly (2):
- KMT2E (lysine methyltransferase 2E (inactive)): part of, IBA
- SETD5 (SET domain containing 5): part of, IBA

GO term: Set3 complex
A histone deacetylase complex that is involved in transcriptional regulation. In S. cerevisiae, this complex consists of Set3p, Snt1p, Hos4p, Sif2p, Cpr1p, Hos2p, and Hst1p.
Identifier: GO:0034967
Synonyms: HDAC3 complex; SET3C
Parent terms: is a histone deacetylase complex; part of nuclear chromosome; part of chromatin
